Organism: Mus musculus
Source: Gene Ontology annotations
Aspect: biological process
Evidence codes: IMP mutant phenotype

Genes annotated directly (1):
- Senp2 (SUMO/sentrin specific peptidase 2): acts upstream of or within, IMP PMID:19090619

Further genes annotated to more specific terms (3):
E2f7 E2f8 Fbxo5

GO term: regulation of DNA endoreduplication
Any process that modulates the frequency, rate or extent of DNA endoreduplication.
Identifier: GO:0032875
Synonyms: regulation of DNA endoreplication; regulation of DNA re-duplication
Parent terms: is a regulation of cell cycle process; is a regulation of DNA-templated DNA replication
Regulates: regulates DNA endoreduplication
Child terms with annotated genes: negative regulation of DNA endoreduplication (1); positive regulation of DNA endoreduplication (2)
